G protein-coupled glutamate receptor signaling pathway
Xenopus laevis, Gene Ontology annotations

A G protein-coupled receptor signaling pathway initiated by glutamate binding to its receptor on the surface of a target cell, and ending with the regulation of a downstream cellular process.

Identifier: GO:0007216
Synonyms: G-protein coupled glutamate receptor signaling pathway; metabotropic glutamate receptor signaling pathway; metabotropic glutamate receptor signalling pathway
Parent terms: is a G protein-coupled receptor signaling pathway; is a glutamate receptor signaling pathway
Child terms with annotated genes: phospholipase C-activating G protein-coupled glutamate receptor signaling pathway (1)
Aspect: biological process
Evidence codes: IEA electronic annotation

Genes annotated directly: acts upstream of or within, IEA (8):
grm2.S, grm3.L, grm3.S, homer1.L, homer1.S, homer2.L, homer2.S, homer3.L

Further genes annotated to more specific terms (1):
- grm5.S (glutamate receptor, metabotropic 5 S homeolog)
